Organism: Mus musculus
Source: miEAA, miRTarBase mature

microRNAs (14):
mmu-miR-129-1-3p mmu-miR-129-2-3p mmu-miR-1933-3p mmu-miR-27a-3p mmu-miR-27b-3p mmu-miR-3066-5p mmu-miR-3473d mmu-miR-434-3p mmu-miR-453 mmu-miR-466g mmu-miR-509-5p mmu-miR-590-3p mmu-miR-673-5p mmu-miR-674-5p

microRNA set: Cxcr2
